Organism: Homo sapiens
Source: miEAA, MNDR precursor

microRNAs (10):
hsa-mir-10a, hsa-mir-124-1, hsa-mir-127, hsa-mir-129-1, hsa-mir-137, hsa-mir-154, hsa-mir-183, hsa-mir-224, hsa-mir-370, hsa-mir-9-1

microRNA set: Thyroid medullary carcinoma
